Relations of Homo sapiens KCNC3 in curated interaction databases, through Pathway Commons

KCNC3 interacts with ATF6 (BioGRID) [PMID 33961781]; ATF6B (BioGRID) [PMID 33961781]; AXL (BioGRID) [PMID 33961781]; BMPR1A (BioGRID) [PMID 33961781]; CSNK1G2 (BioGRID) [PMID 33961781]; DDR1 (BioGRID) [PMID 33961781]; EPHX1 (BioGRID) [PMID 33961781]; FAAP100 (BioGRID) [PMID 33961781]; FGFR1 (BioGRID) [PMID 33961781]; FYN (BioGRID) [PMID 33961781]; HNF4A (BIND) [PMID 14988562]; JAK1 (BioGRID) [PMID 33961781]; KCNC1 (BioGRID) [PMID 33961781]; KCNC4 (IntAct/BioGRID) [PMID 28514442, 33961781]; KDELR1 (BioGRID) [PMID 33961781]; NDFIP1 (BioGRID) [PMID 33961781]; OSMR (BioGRID) [PMID 33961781]; P4HA1 (BioGRID) [PMID 33961781]; PAX6 (BioGRID) [PMID 33961781]; PCNX3 (BioGRID) [PMID 33961781]; PLEKHH3 (BioGRID) [PMID 33961781]; PTPRD (BioGRID) [PMID 33961781]; PTPRF (BioGRID) [PMID 33961781]; RHBDD3 (BioGRID) [PMID 33961781]; SLC12A2 (BioGRID) [PMID 33961781].
KCNC3 interacts with SLC20A1 (BioGRID) [PMID 33961781]; SOST (IntAct/BioGRID) [PMID 22206666]; TNS1 (BioGRID) [PMID 33961781]; VRK2 (BioGRID) [PMID 33961781].